BT474
Homo sapiens, Harmonizome dataset CCLE Cell Line Gene CNV Profiles

Set type: cell line
Association: gene-cell line associations by copy number variation of gene across cell lines
Measurement: copy number variation by microarray

High copy number (1452):
YWHAB, FBXO47, MIR454, PKIG, SPMAP1, ANKFN1, SERINC3, RIMS4, NOG, PCTP, ARHGAP23, MIR4727, MIR4729, CCDC158, LOC100131347, STK4-DT, STBD1, SKAP1, PWRN2, FAM47B, GDPD1, MMD, PABPC1L, LRRC37A11P, CCNI,
SMG8, KCNK15, MIR301A, TTPAL, CNOT6L, RPGR, SOWAHB, LASP1NB, COX11, TMEM100, LASP1, CCN5, ADA, SNORA21, MIR3646, TOM1L1, HLF, HNF4A, CCNG2, STXBP4, TOMM34, PRR11, SEPTIN11, SOCS7, MIR4450,
RPL23, CXCL13, PWAR1, SNORD115-1, SNORD115-2, SNORD116-8, SNORD116-6, SNORD116-25, SNORD116-27, SNORD116-21, SNORD116-10, SNORD116-12, SNORD116-5, SNORD116-7, SNORD116-24, SNORD116-26, SNORD116-22, SNORD116-23, SNORD116-28, SNHG14, SNORD116-4, SNORD116-1, SNORD116-2, SNORD116-20, SNORD116-29,
SNORD116-19, SNORD116-18, SNORD116-11, SNORD116-13, SNORD116-15, SNORD116-14, SNORD116-17, SNORD116-16, OTC, SNORD115-47, SNORD64, SNORD107, SNORD108, SNORD115-42, SNORD115-45, SNORD115-44, PWARSN, PWAR5, SNORD116-9, SNORD116-3, SNORD115-41, SNURF, SNORD115-20, SNORD115-23, SNORD115-22,
SNORD115-25, SNORD115-24, SNORD115-26, SNORD115-28, SNORD115-40, SNORD115-48, SNORD115-37, SNORD115-33, SNORD115-30, PWAR4, SNORD115-34, SNORD115-35, SNORD115-38, SNORD115-39, SNORD115-14, SNORD115-16, SNORD115-17, SNORD115-21, SNORD115-27, SNORD115-31, SNORD115-18, SNORD115-19, SNORD115-15, SNORD115-13, SNORD115-32,
SCARB2, FAM47E-STBD1, FAM47E, SPO11, GPR179, MRPL45, MTRNR2L3, MIR4325, EIF6, SACK1C, MMP24, LOC100506384, PHACTR3, UQCC1, C20orf173, CEP250, PMEPA1, MIR4532, ZBP1, PCK1, RAE1, RBM38, VAPB, CTCFL, RAB22A,
PPP4R1L, CIMIP1, BMP2K, PWRN1, NPAP1, WFDC12, WFDC5, KCNS1, STK4, PI3, SEMG2, SEMG1, MIR572, HS3ST1, SHROOM3, LINC01347, LINC01260, SNORD115-3, SNORD115-43, SNORD115-29, SNORD115-36, SNORD115-11, SNORD115-4, SNORD115-6, SNORD115-7,
SNORD115-8, ZFP64, CXADRP2, ART3, CXCL9, CXCL11, CXCL10, ODAPH, RCHY1, THAP6, CDKL2, PPEF2, SDAD1, NAAA, USO1, G3BP2, LOC646214, DHX40, LHX9, C1orf53, FANCG, ATOSB, VCP, STOML2, PIGO,
SNORD115-10, SNORD115-5, SNORD115-9, SNORD115-12, SNORD109A, SNORD109B, AMZ2P1, SGCA, H1-9P, PPP1R9B, COL1A1, DLX4, TMEM92, DLX3, LOC284080, CWC25, MIR4767, MIR4770, VCX3A, MYH7B, TRPC4AP, MIR499A, MIR499B, EDEM2, GSS,
PROCR, ACSS2, TSHZ2, LINC01139, OR13G1, MAGEB16, HOXB13, PRAC2, PRAC1, NCOA6, CFAP47, MIR3916, MIR3185, MIR196A1, ZNF670, TP53INP2, HMGB3P1, ZNF695, TTLL6, UNC13B, ZNF670-ZNF695, ZNF669, GGT7, AGA, ATP8B5P,
ZNF124, TMEM47, VN1R5, LINC02897, YPEL2, DYNLT3, XK, CYBB, SRPX, OR11L1, OR14A16, OR2W3, OR1C1, TRIM58, OR6F1, OR2L8, OR2T8, ZNF496, OR2C3, GCSAML-AS1, OR2W5, NLRP3, OR2G3, OR2B11, GCSAML,
OR2G2, XYLT2, MRPL27, ACSF2, RSAD1, CHAD, EME1, LRRC59, CACNA1G-AS1, EPN3, MYCBPAP, SPATA20, MIR4726, MIR4734, EPOP, PCGF2, MLLT6, PIP4K2B, CISD3, PSMB3, SRCIN1, MIR4756, SUMO1P1, ZNF217, PFDN4,
DOK5, CYP24A1, KIF2B, NTMT2, MIR3119-1, MIR3119-2, F5, FIRRM, SCYL3, SELP, METTL18, SELL, SELE, LOC441025, LMX1B, NFATC2, MIR3194, LINC01341, SCCPDH, LOC255654, TFB2M, CNST, NRON, MVB12B, APCDD1L-DT,
APCDD1L, NPEPL1, STX16-NPEPL1, STX16, MIR296, MIR298, GNAS-AS1, CLTC, PTRH2, ITGA3, PDK2, SAMD14, ZBTB34, ZBTB43, NBEAP1, GDF5, MIR1237, RPS6KA4, TRMT112, CCDC88B, PRDX5, GPR137, KCNK4, CATSPERZ, ESRRA,
CRB1, ZBTB41, BAD, PLCB3, PPP1R14B, FKBP2, FLRT1, FERMT3, TRPT1, NUDT22, VEGFB, DNAJC4, GARNL3, SLC2A8, ANGPTL2, TBC1D3H, SLC22A12, SLC22A11, RALGPS1, TSPOAP1, MIR142, MIR4736, SNRPN, MIR4735, LHX2,
SPOP, SLC35B1, NGFR, NXPH3, ARSL, PHB1, PUDP, AHCTF1, TADA2A, C17orf78, SYNRG, DUSP14, NCOA3, ITCH, SKA2, HOXB-AS3, MIR10A, HOXB8, HOXB9, HOXB2, HOXB3, HOXB1, HOXB6, HOXB7, HOXB4,
HOXB5, PIGU, MAP1LC3A, PPM1E, DYNLRB1, MIR644A, FAM47A, FAM47C, H2AP, ZNF48, BMP7, SULF2, OR2L13, ZNHIT3, LOC100131496, ANKRD40, LUC7L3, ABCC3, TEX14, RAD51C, CACNA1G, ATP9A, SALL4, TRIM37, MIR1252,
GCNT7, RTF2, FAM209B, FAM209A, AURKA, CASS4, CSTF1, MC3R, PAWR, THRA, HEATR1, RASGRP2, R3HDML, STIP1, MIR2909, AATF, LOC400927, PLXDC1, ARL5C, STAC2, F13B, ASPM, DENND1B, NLGN4X, CBLN4,
NRXN2, DDX52, HNF1B, ARSH, PRKX, LOC389906, LYZL6, RDM1, CCL5, CCL16, CCL23, CCL15, TAF15, CCL14, CCL15-CCL14, TFAP2C, CCL18, CCL3, ABI3, GNGT2, PHOSPHO1, FLJ40194, CCL4, STS, NR0B1,
TSPOAP1-AS1, KAT7, TAC4, FLJ45513, FAM117A, KCNT2, MACROD1, ARSD, ZNF652, WFIKKN2, TOB1-AS1, TOB1, RPS6KB1, LOC653653, RNFT1, WFDC21P, SCARNA20, TBC1D3P1-DHX40P1, CA4, MIR4737, HEATR6, ZMYND8, MYO19, KIFAP3, OR1L4,
OR1J4, OR1B1, OR1J2, OR1J1, OR1L8, OR1L3, OR1Q1, OR1N2, OR1N1, PTGS1, OR1L1, MRRF, TFRC, LHX6, RBM18, MORN5, MIR4478, DAB2IP, MIR617, LIN7A, MIR618, OR5C1, OR1K1, OR1L6, MIR601,
CRB2, SNORD90, PDCL, MIMS2, RC3H2, ZBTB26, MIR600HG, ZBTB6, MIR600, STRBP, GPR21, RABGAP1, ACACA, AKT3, CSF3, MED24, KCNJ2, KCNJ2-AS1, NDUFA8, PPP1R12A, LGALS8, GNA13, HEATR9, MEN1, SF1,
MAP4K2, PYGM, GDAP1L1, FITM2, CACNB1, RPL19, P2RY6, P2RY2, RELT, FAM168A, ZFTA, SPINDOC, DNAJB5, PHF24, ARSF, LINC01546, MXRA5, B4GALNT2, IGF2BP1, SNF8, GIP, LGALS12, PLAAT4, PLAAT2, SPATA31G1,
VENTXP1, MAGEB2, MAGEB3, MAGEB1, MAGEB4, SPATA31F2P, SPMIP6, ENHO, DNAI1, FAM219A, TDP1, SNORD12C, SNORD12B, ZFAS1, SNORD12, DDX27, ZNFX1, STAU1, MIR4677, VMP1, TBC1D3C, MIR21, APPBP2, CHCT1, PPM1D,
LANCL3, USP32, TTLL11, MYF5, MYF6, NAA40, PTPRQ, SYT1, COX8A, NDN, SCARNA23, LOC440434, SDCCAG8, KCNJ16, RGS9, CHEK2P2, DNAJB13, COA4, MRPL48, PAAF1, PLEKHB1, RAB6A, BCAS1, CDC42BPG, MIR192,
MIR194-2, CFHR5, OTOGL, SUPT4H1, CSE1L, PTGIS, DYNLL2, RTN3, MARK2, RCOR2, CFHR2, PPP4R3C, DCAF8L1, YWHAEP7, UBE2Z, ATP5MC1, CALCOCO2, DENND1A, BCAS3, PLAAT3, MAGEB18, MAGEB6, DDX53, CBLL2, YY2,
TASL, GK, PSMC1, NRDE2, DCTN3, RPP25L, SPATA31F1, CCL21, GALT, SIGMAR1, ARID3C, CCL19, CCL27, IL11RA, CNTFR-AS1, CNTFR, LINC00642, ERBB2, KCNK13, GOLGA8EP, GYG2, TUBD1, MIR548F5, PRRG1, MAGEL2,
MIR4699, ACSS3, PPFIA2, NUP54, SUPT20HL1, PDK3, PCYT1B, ARX, POLA1, UCP2, LRRC3C, GSDMA, PSMD3, LPO, MPO, OR4D1, OR4D2, EPX, MSX2P1, MKS1, GPHA2, PPP2R5B, EHD1, GOLGA8IP, MIR4524B,
MIR4524A, ABCA6, MAP2K6, ABCA10, KCNB1, ARHGEF17, SMYD3, FBXL20, MED1, ATL3, B4GALT5, DCAF8L2, MAGEB10, LINC00494, FCHSD2, PTCHD1, MBTPS2, SMPX, PHEX-AS1, KLHL34, FTHL17, TAB3, HERC2P7, LOC100288814, FAM9A,
FAM9B, AMY2A, UCP3, ABCA9, LINC01203, EGFL6, LINC01098, ZFX-AS1, EIF2S3, SUPT20HL2, REREP3, ATG2A, MKRN3, MIR4508, PREX1, SPCS2, NEU3, ABCA8, OR4N4, MAJIN, NAALADL1, SNX15, ARL2-SNX15, SAC3D1, ARL2,
BATF2, TM7SF2, MRPL49, ZNHIT2, SYVN1, FAU, CDCA5, VPS51, ZFPL1, CATSPERH, RFX1, DCAF15, PODNL1, CAPN1, SPDYC, HSF5, RNF43, SEPTIN4, MTMR4, ABCA5, CFAP77, TTF1, BARHL1, DDX31, CC2D1A,
OR4M2, MIR181D, MIR181C, MIR24-2, MIR27A, BRME1, NANOS3, MIR23AHG, MIR23A, OR4N3P, MRI1, C19orf53, YJU2B, ZSWIM4, CACNG5, SLC22A20P, LINC01093, HELT, CFAP97, SLC25A4, PHEX, CNKSR2, XG, CALM1, CD99P1,
LINC00102, CD99, CA10, GOLGA6L6, ZBED1, DHRSX, ASMT, AKAP17A, HCCS, CYFIP1, LOC283683, TUBGCP5, CLCN4, SHROOM2, VCX2, GPR143, GEMIN8, TCEANC, GLRA2, OTUB1, ZFX, PRDX4, C2CD3, CYP4F8, ORMDL3,
RASAL3, MED27, RAPGEF1, UCK1, ARFGEF2, GOLGA8CP, GSDMB, CXorf58, NIPA1, PLPP7, SLCO2B1, OR2AT4, C5, MIR147A, CFHR4, POMT1, SNORD62B, SNORD62A, PRRC2B, SNX25, SMS, TBL1X, APOO, AMELX, NIPA2,
MIR651, TTC7B, TRAPPC2, OFD1, RAB9A, GPM6B, CLYBL, ANOS1, VCX3B, NKX2-8, NKX2-1, MOSPD2, MSL3, FANCB, KLHL15, ACOT9, ARHGAP42, TMSB4X, FAM9C, GS1-600G8.3, CYP4F22, TLR7, TRAPPC11, CLDN22, CLDN24,
RWDD4, LOC389247, ING2, PGLYRP2, CDKN2AIP, WIZ, MIR1470, AKAP8L, NTNG2, SETX, AKAP8, CDK12, TLR8-AS1, TLR8, RAB14, GOLGA8DP, CBLIF, GPR68, CCDC88C, OR4D11, OR4D9, OR4D10, GOLGA6L1, AIF1L, CACNA1A,
FAM78A, PRKCA, QRFP, FIBCD1, LAMC3, RPS6KA5, CNTRL, FBXW2, LOC100288842, PSMD5, DGLUCY, SNORA11B, OR5A2, OR5AN1, OR5A1, SIPA1, MIR4489, RELA, MIR4690, CUTALP, PCNX3, PHF19, TRAF1, OR4D6, MEGF9,
CDK5RAP2, WHAMMP3, MIR548AJ2, SAT1, ASMTL, P2RY8, PRPS2, UBE2V1, PEDS1-UBE2V1, PEDS1, HERC2P3, SFTA3, MBIP, MIR3920, TRPC6, HERC2P9, NR2F6, OCEL1, USE1, ANGPTL5, USHBP1, BABAM1, NEUROD2, MS4A8, MS4A2,
OOSP2, MS4A3, TCN1, STOM, GSN, MRPL16, OR10V2P, MPEG1, DTX4, OR7C2, TEKTL1, FAM111A, FAM111B, SLC1A6, MS4A10, MS4A15, SLC25A45, TIGD3, DPF2, STX3, OR10V1, POLA2, NRL, CPNE6, CARMIL3,
DHRS4L1, FITM1, DCAF11, EMC9, PSME2, PSME1, PCK2, KIAA0040, RNF31, CHMP4A, REC8, TM9SF1, IPO4, TSSK4, MDP1, IRF9, NEDD8, NEDD8-MDP1, GMPR2, TINF2, TGM1, MIR3162, TRERNA1, SCGB1D1, SCGB2A1,
CASP14, INCENP, EIF1AX, RPS6KA3, SCARNA9L, TMEM138, CYB561A3, TKFC, ATP2B4, SNORA77, PRELP, LAX1, LINC00260, OPTC, ZBED6, FMOD, DDB1, TMEM216, CPSF7, VCX, FRMD8, ARRB1, MIR326, ASB9, PIGA,
VEGFD, ASB11, ZNRD2, ZNRD2-DT, FAM89B, WWC2, PPP1R1B, WWC3, SPATA2, RNF114, GGTA1P, CA5B, INE2, AP1S2, ZRSR2, CLTRN, MS4A7, MS4A14, LINC00301, MS4A5, MS4A12, MS4A13, MS4A6E, MS4A6A, MS4A1,
BEND2, SCML1, RAI2, MAP3K11, ADNP, SLC15A3, CD5, DPM1, KCNG1, TMEM109, VPS37C, CD6, TMEM132A, PRPF19, ZPBP2, ZP1, CCDC86, PTGDR2, MOCS3, NEAT1, CDC42EP2, BCAS4, GLYATL1, CNTN5, NUP214,
ZC3H11A, SNRPE, IL1RAPL1, CMA1, SLC9A8, OSBP, MRPS14, PATL1, DHRS4L2, CACYBP, TNN, CBLN3, RIPK3, NFATC4, KHNYN, SDR39U1, NYNRIN, ADCY4, RABGGTA, LTB4R, NOP9, CIDEB, LTB4R2, DHRS1, ABL1,
SCGB1D2, HACL2, SYDE1, OR1I1, LINC00303, BCLAF3, LOC729609, MIR23C, MAP7D2, SCML2, MIR645, DHRS4-AS1, AP1G2, JPH4, KCNK7, EHBP1L1, DHRS2, RNASEH2C, KAT5, BMX, MID1, GRPR, MS4A4A, PGR, OR10W1,
OR1S1, OR1S2, OR10Q1, CEP126, MIR612, PGA3, ACE2, OR5B17, MIR3658, TMCO1, LOC727924, MIEN1, MIR4728, GRB7, IKZF3, PNPLA4, CEBPB, GLYATL2, RIPOR3, GLYAT, CNTF, ZFP91, ZFP91-CNTF, STUM, PARP1,
CTSG, GZMH, GZMB, CEBPE, C14orf119, RS1, CDKL5, SH3KBP1, PDHA1, OR5B3, OR5B2, OR5B12, SNAI1, OR5B21, MGST3, LOC440700, ALDH9A1, PARD6B, MIR5009, LOC100505795, OR10G3, SALL2, ZFHX2, THTPA, SYT7,
LRRC10B, MIR4488, PHKA2-AS1, PHKA2, SDHAF2, SAXO4, PPEF1, ADGRG2, SNORD15B, SNORD15A, KLHL35, RPS3, RPLP0P2, OR10G2, PGA4, CFAP300, YAP1, FAM78B, MIR921, DHRS4, CA5BP1, DAD1, PTPN1, VWCE, LPXN,
NAV1, LINC01270, MIR208B, LTBP3, MIR4707, RBM23, C14orf93, HAUS4, PRMT5, AJUBA, CDH24, SLC7A8, REM2, PSMB5, PSMB11, ACIN1, MAP3K15, SLC7A7, LRP10, LRRC52, OXA1L, LMX1A, RXRG, MMP14, MRPL52,
METTL3, SCYL1, ABHD4, MALAT1, TCAP, PNMT, STARD3, NGDN, OR4E2, RPGRIP1, RAB2B, TOX4, SNORD8, SUPT16H, SNORD9, CHD8, MIR4768, PGA5, REPS2, STXBP6, MIR208A, ITPKB, RAB3IL1, SCGB2A2, LOC400794,
FTH1, BEST1, LINC00641, DAGLA, MYRF-AS1, MYRF, BCL2L2, PPP1R3E, PABPN1, BCL2L2-PABPN1, SLC22A17, IL25, CMTM5, EFS, MYH6, LINC01142, GORAB, FMO6P, MIR1295A, MIR1295B, FMO3, NHS, OR4K13, UCK2, MYH7,
FADS3, FADS2, MIR1908, TMEM258, FEN1, MIR611, FADS1, PGAP3, OR5AU1, HNRNPC, ARHGAP6, HOMEZ, PRRX1, TXLNG, S100G, MIR548AX, RBBP7, FMO2, TMEM253, ZNF219, FMO1, OR6S1, MROH9, TOP1P1, RABGAP1L,
KISS1, GOLT1A, AUTS2, FMO4, FOXN3, OR4K17, CFHR3, ARMC2, SESN1, CEP57L1, FRMPD4, CCDC162P, CD164, CTPS2, SYTL5, ANG, EDDM3A, RNASE7, RNASE8, ARHGEF40, TPPP2, NDRG2, RNASE13, EMSY, RNASE1,
FOXN3-AS1, OR4K14, FOXN3-AS2, LRRC32, OR4L1, FAM86C2P, LINC01148, SPATA7, SLC39A2, METTL17, SMPD2, MICAL1, PPIL6, LINC00222, RNASE9, RPPH1, PARP2, RNASE12, KCNK10, RNASE11, RNASE2, OR4K15, OR4N5, TTC8, ZBTB24,
RNASE6, GPR65, HISLA, EDDM3B, FOXO3, THAP12, OR11G2, SLC9A9, ZC3H14, PTCHD1-AS, RNASE10, PNP, SNORD126, TTC5, CCNB1IP1, SYAP1, PIR, PIR-FIGF, SPAG9, AFG1L, UNC93B1, EFCAB11, GUCY2EP, TRG-AS1, OR52N1,
MIR4307, PBX1, OR2T34, DHRS11, MRM1, PTPN21, PIGW, PIP4P1, APEX1, KLHL33, OSGEP, TEP1, RABEPK, PPP6C, SCAI, MIR181B2, MIR181A2, RNASE4, MIR181A2HG, GOLGA1, ALDH3B1, MIR4691, NDUFS8, TCIRG1, AK9,
OR11H4, OR11H6, EML5, GALC, NOVA1, OLFML2A, TRIM16L, ADGRD2, NR5A1, LOC100129034, PSMB7, PARGP1, PARG, KMT5B, PBX3, ARPC5L, RPL35, HSPA5, C11orf24, WDR38, PLEKHA6, NEK6, LHX1, CHKA, NR6A1,
MAPKAP1, LRP5, GAPVD1, DCUN1D5, GGNBP2, SEC23A, PPME1, LIPT2, OR52N5, MIA2, GEMIN2, LOC100288846, TRAPPC6B, PNN, DPYSL5, FBXO33, ATP1A4, LINC00645, LINC02089, SLC26A7, CLEC14A, OR51A4, RBM34, PPP6R3, MIR5586,
KCNE3, LINC00639

Low copy number (962):
SLC6A9, C20orf144, EIF4ENIF1, ACTL10, FSIP1, CHMP4B, E2F1, DYNC1LI1, CCR4, TRIM71, ATP6V0B, NECAB3, DPH2, JAKMIP3, ZNF341, PXMP4, B4GALT2, CMTM6, CCDC24, CNOT10, GOLGA8S, CPNE1, RBM12, SPAG4, EIF2S2,
ERGIC3, RALY, ASIP, MIR4755, AHCY, CBFA2T2, TOPORS, TZMP1, RIGI, NDUFB6, SLC25A3, MROH8, RPN2, MANBAL, GHRH, NNAT, BLCAP, SAMHD1, SCRT2, PSTK, IKZF5, C10orf88, FAM24B, LOC399815, FAM24A,
DMBT1L1, MAFB, LOC339568, SACK1D, DHX35, SNHG11, SNORA60, SNORA71A, SNORA71C, SNHG17, SNORA71E, SNORA71B, SNORA71D, KIAA1755, LPIN3, EMILIN3, ADIG, PLCG1, SLC32A1, PPP1R16B, ACTR5, RALGAPB, BPI, TGM2, RPRD1B,
L3MBTL1, GTSF1L, MYBL2, TOP1, GUCY1B2, RNF121, IL18BP, LOC100133315, SRSF6, BUB3, HMX2, NANOS1, SNORA19, TIAL1, EIF3A, BAG3, INPP5F, MIR4682, MCMBP, IPO13, LBP, FAM204A, PRLHR, PNLIPRP2, SPMIP5,
PNLIPRP1, PNLIP, PNLIPRP3, CCDC172, VAX1, MIR3663, EMX2, PDZD8, EMX2OS, MIR3941, NSMCE4A, ARMS2, PLEKHA1, ATE1, SRC, INSL6, ACO1, OAT, ABRAXAS2, TEX36-AS1, UROS, FLJ37035, MMP21, TEX36, LOC283038,
EDRF1, BCCIP, MIR4484, TLDC2, RAB5IF, DSN1, SLA2, TGIF2, TGIF2-RAB5IF, MYL9, PLPP6, CDC37L1, GPR26, CUZD1, FAM24B-CUZD1, C10orf120, ZHX3, IFT52, MIR101-2, ENO4, CHST15, ARHGAP40, NUMA1, DNAJC27-AS1, PRDX3,
SEC23IP, ADRA2A, RPL13AP6, MIR4680, PDCD4-AS1, BBIP1, ADD3-AS1, GPAM, SMNDC1, ADD3, ZDHHC6, MIR2110, TDRD1, ADRB1, HSPA12A, MIR4483, DCLRE1A, NHLRC2, PLEKHS1, CASP7, RAB11FIP2, RPS23, BTBD16, TACC2, INSYN2A,
MIR4295, LOC100505478, TNFSF15, FER1L4, NKX1-2, DOCK3, VPS53, SP110, EPS15, EEF1AKMT2, ZRANB1, FAM53B, MIR4296, DHX32, MTCL2, NDRG3, CACNA2D2, ACADSB, XPNPEP1, CACUL1, CLRN3, HMX3, NPS, FOXI2, WFDC8,
SFXN4, ECHS1, PRAP1, MIR3944, CALY, FUOM, SPRN, ZNF511, TUBGCP2, MIR4681, SCART1, DENND10, SHOC2, PDCD4, SMC3, DUSP5, TRUB1, FHIP2A, HABP2, SHTN1, KCNK18, SGSM2, ATP6AP1L, SCARNA18, TMEM167A,
MIR3977, SLC18A2, INSL4, MKI67, RLN2, CTAGE7P, MIR4297, GLRX3, RBL1, ZNF592, ZNRF3, GLIS3-AS1, GLB1, BASP1P1, CWC27, ADAM8, LINC01168, NKX6-2, PWWP2B, LINC02870, ACSL5, VWA2, GFRA1, NRAP, XRCC4,
MIR378C, NBPF22P, CCNH, SNORD138, COX7C, LOC100128714, WDR11-DT, WDR11, LINC00424, PPP2R2D, LINC01164, BNIP3, EBF3, C10orf143, CPXM2, CD83, SPATA6L, SGK2, LINC01235, HAPLN1, UHRF2, IL33, MIR4665, RANBP6, TPD52L3,
ZDHHC21, LHPP, ERMP1, MLANA, ADGRA1, LRRC27, GRAP, CLCA4, TECTB, VPS13A, RNU6-67P, PTPRE, MIR4280, SSBP2, TCF7L2, RASA1, MPDZ, SCN3B, FGFR2, BRD10, PDCD1LG2, RIC1, CD274, CCDC186, DPYSL4,
DMAC1, CNTN3, VTI1A, FANK1, LINC00583, TYRP1, PAOX, UTF1, KNDC1, VENTX, MIR202, AFAP1L2, GUCY2GP, SYNE1, CHD6, MGMT, COL19A1, ZNG1A, VLDLR, PUM3, KCNV2, VLDLR-AS1, HTRA1, RGS10, SEPTIN14,
SLC1A1, EDIL3, ANKRD30A, RLN1, ABLIM1, MIR105-1, MIR767, MIR105-2, C10orf90, FRG2B, MECP2, PCDH11X, MYO16, SYN3, CHERP, C19orf44, FAM32A, HSH2D, RAB8A, CIB3, MED26, TSPAN7, GABRQ, MIR3202-2, MIR3202-1,
MIR718, IRAK1, L1CAM, MAGEA1, ZNF275, TPM4, EPS15L1, CALR3, RBM20, IDS, STK32C, LURAP1L, LRFN5, KLF2, RAB39B, MTCP1, CMC4, FUNDC2, BRCC3, PLXNA3, LAGE3, FAM50A, GDI1, ATP6AP1, SLC10A3,
GLIS3, F2RL3, SIN3B, FATE1, BGN, TMEM187, SNORA70, RPL10, DNASE1L1, TAFAZZIN, CETN2, MAGEA8, ATRNL1, TIMM23, DOCK8-AS1, EOLA1-DT, EOLA1, CASC2, AP1M1, CLIC2, SMIM9, CTAG2, HAUS8, MYO3B, CNGA2,
GPR50, MIR4330, VMA21, MAGEA3, AK3, MIR452, MAGEA4, SSR4, HCFC1, PDZD4, ARHGAP4, RENBP, NAA10, AVPR2, MTM1, MTMR1, HMGB3, MIR2114, EOLA2-DT, ZFP92, INPP5A, DMRT2, KIFBP, PLPP4, SNORA56,
MIR664B, SNORA36A, IKBKG, FAM3A, G6PD, SMIM7, VCAN, MAGEA12, MAGEA10, DUSP9, OPN1LW, PNCK, SRPK3, PLXNB3, IDH3G, BCAP31, SLC6A8, ABCD1, PIK3R2, IFI30, EOLA2, MIR3188, JUND, MIR3189, LRRC25,
GDF15, PGPEP1, LSM4, TREX2, GTF2E2, RPL18A, SNORA68, JAK3, MAP1S, GRK5, UNC13A, DMRT3, CLDN14, TMEM185A, KCNN1, ARRDC2, IL12RB1, MAGEA11, LINC01242, DKC1, NWD1, CPAMD8, FMR1-AS1, FMR1, LOC100533997,
MAGEA5P, GABRE, HLA-DQB2, CCNQ, RFX3, MPV17L2, CD99L2, IQCN, LOC729966, SSBP4, ISYNA1, EVC2, EMD, INSL3, B3GNT3, FCHO1, NIBAN3, DMRT1, CCDC124, MAST3, SLC5A5, CFAP46, TCERG1L, HOMER3, DDX49,
COPE, F8, GAB3, NFIB, TMEM38A, MYO9B, PASD1, FMR1NB, PRRG3, CSAG1, TEX28, TKTL1, OPN1MW2, OPN1MW, RAB3A, COMP, ZNF826P, TMEM59L, UBA52, REX1BD, FKBP8, KXD1, CRLF1, ELL, COLGALT1,
TRIM16, SLC24A2, LOC100631378, GABRB3, MPP1, SPANXB1, SLITRK4, SUGP2, NR2C2AP, RFXANK, HAPLN4, NCAN, TM6SF2, TMEM161A, KLHL26, CRTC1, MEF2B, PDE4C, SLC35E1, GDF1, CERS1, NAP1L2, NAP1L6P, PABPC1L2B, PABPC1L2A,
FAM226A, FAM226B, SORCS1, BORCS8, BORCS8-MEF2B, GRAPL, VBP1, LDOC1, SPANXC, MIR548Q, GLDC, ATP2B3, ARMC6, XIST, TSIX, MAP2K4P1, CDX4, CHIC1, RIPPLY1, CDR1, LINC00632, SOX3, RCL1, MAGEC3, NBDY,
NDUFA13, CILP2, TSSK6, YJEFN3, UBE2NL, DMBT1, MAGEC2, SPANXN4, LOC642423, MIR548I4, SUGP1, MIR509-2, MIR509-3, MIR510, MIR509-1, MIR891A, MIR891B, MIR888, MIR890, MIR508, MIR514B, MIR506, MIR507, SLITRK2, SLC25A42,
UPF1, MIR374C, MIR545, MIR374B, ZCCHC13, MIR374A, MIR421, FTX, RLIM, UPRT, PHKA1, RADX, TBC1D8B, MORC4, RBM41, DNAAF6, PRPS1, COL4A5, PSMD10, UBL4A, SNORD61, ADGRG4, FHL1, MAP7D3, ARHGEF6,
MIR934, CD40LG, HTATSF1, BRS3, MAU2, TCEAL6, GPRASP2, BEX5, NXF4, MAGEA6, MIR892A, MIR892B, TCEAL3, TCEAL1, TCEAL4, HAUS7, SLC16A2, JPX, RNF128, PWWP3B, CLDN2, LUZP4, IL13RA2, MIR1298, MIR1264,
MIR764, SNORA35, MIR1912, MIR448, MIR1911, TRPC5OS, ZNF682, VSIG1, TSC22D3, IRS4, TEX13B, INTS6L, SMIM10L2A, ZNF449, MAGEC1, RBMX, GPR101, SLC9A6, MMGT1, LINC00892, SRD5A1P1, GMIP, LPAR2, SPANXN3, PBX4,
RAB40AL, ARMCX5, GPRASP1, LINC00630, TMSB15A, ARMCX5-GPRASP2, GPRASP3, ZMAT1, ARMCX1, MIR514A2, MIR514A3, TMEM31, TCEAL9, TCEAL5, BEX3, RAB40A, BEX2, TCEAL7, BEX4, TCEAL8, ARSB, NEXMIF, LINC00891, LOC100132741, WASHC2C,
AGAP4, MIR320D2, CXorf66, MIR505, ALG13, COL4A6, CTBP2, LINC00663, SPANXD, SRPX2, CT45A6, ZIC3, FGF13, ATP13A1, ZNF101, CSTF2, NOX1, BTK, HNRNPH2, TAF7L, TIMM8A, RPL36A-HNRNPH2, XKRX, ARMCX4, RPL36A,
GLA, TCEAL2, ARMCX2, BEX1, MORF4L2, MORF4L2-AS1, SPANXN1, PBDC1, CITED1, RPS4X, OGT, TAF1, INGX, NXT2, KCNE5, ESX1, TMSB15B, ETDB, ZNF253, NUP62CL, ATG4A, SERTM2, GUCY2F, MIR4329, ZNF75D,
ZDHHC9, SYTL4, TSPAN6, SAGE1, FGF13-AS1, MIR504, VGLL1, MAGEE2, TTC3P1, SPANXN2, CAPN6, TMEM35A, CENPI, TRMT2B, ARMCX3, ARMCX6, COX7B, TAF9B, PGK1, PGAM4, MAGT1, CYSLTR1, PNMA5, MXI1, RAB33A,
NSDHL, ZDHHC15, ABCB7, TNMD, MAGEE1, ERCC6L, PIN4, CXCR3, GCNA, RAB41, KIF4A, RPS26P11, PDZD11, GDPD2, ARR3, SMIM10L2B, CT55, AGTR2, SLC6A14, PLP1, CT83, ZNF93, PLS3, RBMXL3, TRPC5,
DCX, CRIPTO3, RTL9, ZNF90, ZNF506, AMOT, PLAC1, LINC00629, MIR450A1, MIR424, MIR450A2, MIR503, MIR542, MIR450B, MIR503HG, SASH3, XPNPEP2, UTP14A, NXF5, GLRA4, MIR363, MIR92A2, MIR20B, MIR19B2, CCDC160,
MIR18B, MIR106A, PHF6, GPR119, SLC25A14, RBMX2, AIFM1, ZNF280C, MIR384, PCDH19, FLJ44635, NONO, ITGB1BP2, ZMYM3, GJB1, DLG3, HDAC8, P2RY4, AWAT1, NELFCD, H2BW2, SLC25A53, FAM199X, LOC286437, ZCCHC18,
MCF2, RTL8C, SMIM10, RTL8B, RTL8A, RAB9B, MIR1277, AMMECR1, SNORD96B, BCORL1, APLN, F9, SHISA9, FGF16, DRP2, ATP7A, MIR514A1, NXF3, ENOX2, OR13H1, HPRT1, GPC4, USP26, TFDP3, PNMA3,
CXorf65, SNX12, IL2RG, FOXO4, SLC7A3, NRK, SERPINA7, IGBP1, EDN3, CTSZ, ATP5F1E, NAP1L3, ZNF831, ACSL4, MIR1270, ZNF486, PABIR2, MOSPD1, PABIR3, SLC25A5, SLC25A5-AS1, PGRMC1, ZCCHC12, NKAP, UPF3B,
RNF113A, IL13RA1, RPL39, SNORA69, SOWAHD, ELF4, RTL3, ARL13A, GATAD2A, ARHGAP36, IGSF1, HS6ST2-AS1, BPIFA1, BPIFB1, MED12, NLGN3, RTL5, TEX11, TEX13A, SLMO2-ATP5E, PRELID3B, TUBB1, MIR4758, FAM133A, DOCK1,
MIR873, LOC643486, MIR876, MIR4533, LONRF3, NKAPP1, ZBTB33, TMEM255A, MIR766, NDUFA1, UBE2A, RHOXF1, STEEP1, CHRDL1, MID2, LHFPL1, LAMP2, SMARCA1, PRR32, LPAR4, NALF2, YIPF6, EFNB1, ATRX, STK26,
FAM217B, PPP1R3D, SYCP2, RBBP8NL, CABLES2, RPS21, RRAGA, MIR3152, OSER1-DT, RAP2C, MIR1257, KSR2
